Relations of Homo sapiens XIAP in curated interaction databases, through Pathway Commons

XIAP interacts with ACTMAP (IntAct/BioGRID) [PMID 26186194, 28514442, 33961781]; ACVR1B (BIND/IntAct/BioGRID) [PMID 11356828, 25241761]; ACVRL1 (BIND/HPRD) [PMID 11356828]; ADAMTS4 (IntAct/BioGRID) [PMID 28514442, 33961781]; AFP (BioGRID) [PMID 16869888]; AHCY (BioGRID) [PMID 22939629]; AIFM1 (BioGRID) [PMID 17967870, 22103349]; AKT1 (IntAct/BioGRID/HPRD) [PMID 14645242, 23640046, 25241761, 33631302]; AKT2 (HPRD) [PMID 14645242]; AMPD2 (BioGRID) [PMID 33961781]; APAF1 (BioGRID/HPRD) [PMID 11230124, 11242052, 19698783]; ARHGDIA (BioGRID) [PMID 21402697, 22532870]; ATF2 (BIND) [PMID 15546613]; ATP6V1A (BioGRID) [PMID 22939629]; ATXN2L (BioGRID) [PMID 30778852]; BAX (BioGRID) [PMID 21712378]; BCL10 (BioGRID) [PMID 16775419]; BCL2 (BioGRID) [PMID 29020630]; BDH2 (BioGRID) [PMID 33961781]; BIRC2 (IntAct/BioGRID) [PMID 16263936, 17069460, 22711539, 28514442, 33961781]; BIRC3 (BioGRID) [PMID 17069460, 24552816, 30948266]; BIRC5 (IntAct/BioGRID/HPRD) [PMID 15218035, 17613533, 21536684, 24083380]; BIRC7 (IntAct/BioGRID) [PMID 22711539, 26186194, 28514442, 33961781]; BIRC8 (IntAct/BioGRID) [PMID 26186194, 28514442, 33961781]; BMPR1B (BioGRID) [PMID 19782107].
XIAP interacts with BMPR2 (BioGRID) [PMID 19782107]; BOLA1 (IntAct/BioGRID) [PMID 32296183]; BOLA2 (BioGRID) [PMID 32296183]; BOLA2B (BioGRID) [PMID 32296183]; BRCA1 (BioGRID) [PMID 16322207]; C16orf92 (BioGRID) [PMID 33961781]; C19orf33 (BioGRID) [PMID 22886722]; CAD (BioGRID) [PMID 36243803]; CASP10 (IntAct/BioGRID) [PMID 15069192, 25416956, 25910212]; CASP12 (BioGRID) [PMID 23074197]; CASP3 (BIND/IntAct/DIP/BioGRID/HPRD) [PMID 9230442, 9384571, 9525868, 11230124, 11257230, 11257232 and 25 more]; CASP4 (BioGRID) [PMID 11927604]; CASP6 (BIND/BioGRID) [PMID 15200957, 23074197]; CASP7 (BIND/IntAct/BioGRID/HPRD) [PMID 9230442, 9384571, 9525868, 11257230, 11257231, 11257232 and 12 more]; CASP8 (BioGRID) [PMID 15069192, 23074197]; CASP9 (BIND/IntAct/DIP/BioGRID/HPRD) [PMID 9545235, 11230124, 11242052, 11390657, 11801603, 11927604 and 26 more]; CCL17 (BioGRID) [PMID 33961781]; CCNB1 (BioGRID) [PMID 27927753]; CCS (IntAct/BioGRID) [PMID 20154138, 22508683]; CCT2 (BioGRID) [PMID 23190606]; CDC42 (BioGRID) [PMID 28661476]; CDCA4 (BioGRID) [PMID 25691055]; CDK1 (BioGRID) [PMID 27927753]; CEP170 (IntAct/BioGRID) [PMID 26638075]; CFTR (IntAct) [PMID 36012204].
XIAP interacts with CHEK1 (BioGRID/HPRD) [PMID 14759516]; CKAP5 (IntAct/BioGRID) [PMID 26496610]; CKS1B (IntAct/BioGRID) [PMID 25416956, 31515488, 32296183]; CLEC11A (IntAct/BioGRID) [PMID 26186194, 28514442, 33961781]; COMMD1 (BioGRID/HPRD) [PMID 14685242, 14685266, 18795889]; CRYAB (BioGRID) [PMID 23074197]; CTBP2 (BioGRID) [PMID 32553630]; CTCF (BIND) [PMID 15669143]; CTSB (BIND) [PMID 15200957, 15580265]; CUL3 (BioGRID) [PMID 35563538]; CXCL1 (BioGRID) [PMID 33961781]; DCAF12 (IntAct/BioGRID) [PMID 28514442, 33961781]; DIABLO (BIND/IntAct/DIP/BioGRID/HPRD) [PMID 10929712, 11140637, 11140638, 11242052, 11257230, 11257231 and 42 more]; DNM2 (IntAct/BioGRID) [PMID 27107012]; DTX3 (IntAct/BioGRID) [PMID 22493164]; DYNLL1 (IntAct/BioGRID) [PMID 27173435, 33961781, 35271311]; DYNLL2 (IntAct/BioGRID/HPRD) [PMID 16189514, 27173435, 31515488, 33961781, 35271311]; E2F1 (BIND/BioGRID) [PMID 11799066, 11799067, 21653699, 25216527]; E2F2 (BIND) [PMID 11799066]; E2F3 (BIND) [PMID 11799066]; E2F4 (BIND) [PMID 11799066, 11799067, 15525513, 15782160]; EEF2 (BioGRID) [PMID 36243803]; EGFR (BioGRID) [PMID 25754235, 28065597]; ELAVL1 (BioGRID) [PMID 19322201, 21102524, 31243344]; ERBB2 (IntAct) [PMID 34591642].
XIAP interacts with ERC1 (BioGRID) [PMID 20932476]; ERCC3 (IntAct/BioGRID) [PMID 25416956, 31515488]; EXTL3 (BioGRID) [PMID 12021770]; FAF1 (BioGRID) [PMID 28414080]; FAIM (BioGRID) [PMID 24305822, 32015347]; FGFR4 (IntAct/BioGRID) [PMID 35384245]; FLNA (BioGRID) [PMID 36243803]; FLNB (BioGRID) [PMID 36243803]; FUBP1 (BioGRID) [PMID 30778852]; GBF1 (BioGRID) [PMID 31519766]; GCC1 (IntAct/BioGRID) [PMID 32296183]; GMCL1 (IntAct/BioGRID) [PMID 26186194, 28514442, 33961781]; GOLGA2 (IntAct/BioGRID) [PMID 27107012]; GRN (BioGRID) [PMID 30778852]; GSK3B (BioGRID) [PMID 19698783, 29678905]; GSPT1 (IntAct/BioGRID/HPRD) [PMID 12865429, 26172506]; H3-3A (BIND) [PMID 15669143]; H3-3B (BIND) [PMID 15669143]; HAX1 (BioGRID) [PMID 20171186]; HEXB (IntAct) [PMID 32814053]; HLA-A (IntAct) [PMID 34591642]; HNRNPA1 (BioGRID) [PMID 17287399, 25324306]; HNRNPC (BioGRID) [PMID 17287399]; HNRNPL (BioGRID) [PMID 28611215]; HSP90AB1 (BioGRID) [PMID 36243803].
XIAP interacts with HSPA1A (BioGRID) [PMID 29255093]; HSPA1B (BioGRID) [PMID 29255093]; HSPA4 (BioGRID) [PMID 11606597]; HSPA7 (BioGRID) [PMID 29255093]; HTRA1 (IntAct/BioGRID) [PMID 21387310, 28642151]; HTRA2 (BIND/IntAct/BioGRID/HPRD) [PMID 11583623, 11602612, 11604410, 11606597, 11801603, 11803371 and 11 more]; HTRA3 (IntAct/BioGRID) [PMID 28642151, 31260151, 31470122]; HTRA4 (IntAct/BioGRID) [PMID 31036715, 31470122]; IFNAR2 (BioGRID) [PMID 35794827]; IKBKE (BioGRID) [PMID 22072751]; IMPDH2 (BioGRID) [PMID 34079125]; INPP5D (BioGRID) [PMID 22815893]; IRF3 (BioGRID) [PMID 22072751]; JUN (BIND) [PMID 15546613]; KBTBD4 (BioGRID) [PMID 33417871]; KCNJ6 (BioGRID) [PMID 31011505]; KDF1 (BioGRID) [PMID 33961781]; KLHL2 (IntAct/BioGRID) [PMID 28514442, 33961781]; KRTAP13-2 (BioGRID) [PMID 33961781]; LATS1 (BioGRID) [PMID 16007220, 35941108]; LIMA1 (BioGRID) [PMID 36243803]; LONRF1 (IntAct/BioGRID) [PMID 25416956, 31515488, 32296183]; LRRN2 (IntAct/BioGRID) [PMID 28514442, 33961781]; MAGED1 (IntAct/BioGRID/HPRD) [PMID 11546791, 24947323]; MAP3K2 (IntAct/BioGRID) [PMID 18761086, 24975362].
XIAP interacts with MAP3K3 (BioGRID) [PMID 24975362]; MAP3K7 (BioGRID/HPRD) [PMID 11865055, 12048196, 19584092]; MCRS1 (IntAct/BioGRID) [PMID 32296183]; MDM2 (IntAct/BioGRID) [PMID 19411066, 23749209, 25888903]; MORN3 (BioGRID) [PMID 33961781]; MVP (BioGRID) [PMID 30778852]; NAA40 (BioGRID) [PMID 33916271]; NCOA6 (BioGRID) [PMID 36243803]; NEDD8 (IntAct) [PMID 22584050]; NEK6 (IntAct/BioGRID) [PMID 25416956, 31515488]; NIN (BioGRID) [PMID 28718761]; NOD1 (IntAct/DIP/BioGRID) [PMID 19667203]; NOD2 (IntAct/DIP/BioGRID) [PMID 19667203, 22607974, 23818254]; NOTCH1 (IntAct/BioGRID/HPRD) [PMID 17318174]; NTAQ1 (IntAct/BioGRID/HPRD) [PMID 16189514, 27107012, 31515488]; NUDCD1 (IntAct) [PMID 29021621]; NUDCD2 (BioGRID) [PMID 22939629]; OGT (BioGRID) [PMID 32994395]; OSTM1 (BioGRID) [PMID 33961781]; PCBP1 (BioGRID) [PMID 30778852]; PDCL3 (BioGRID) [PMID 19012568]; PFAS (BioGRID) [PMID 22939629]; PGAM5 (BioGRID) [PMID 23201124, 36243803]; PHB1 (BioGRID) [PMID 27025967, 33961781]; PHB2 (IntAct/BioGRID) [PMID 26186194, 28514442, 33961781].
XIAP interacts with PIBF1 (BioGRID) [PMID 32296183]; PLEKHN1 (IntAct) [PMID 29433439]; PML (BioGRID) [PMID 33961781]; POLR1A (BioGRID) [PMID 35831314]; POLR2A (BIND) [PMID 15899964]; PPIH (IntAct/BioGRID) [PMID 27107012, 32296183]; PPM1K (IntAct/BioGRID) [PMID 32296183]; PRDX2 (BioGRID) [PMID 30778852]; PRDX3 (IntAct/BioGRID) [PMID 26186194, 28514442]; PRKN (BioGRID) [PMID 35256949]; PRSS22 (BioGRID) [PMID 26186194]; PRTN3 (BioGRID) [PMID 33961781]; PTEN (BioGRID) [PMID 19473982, 22427670]; PTK2 (BioGRID) [PMID 22366087]; PTPRN2 (BioGRID) [PMID 33961781]; QARS1 (IntAct/BioGRID) [PMID 32296183]; RAC1 (IntAct/BioGRID) [PMID 22117219, 25301945, 26279033]; RAC2 (IntAct) [PMID 22117219]; RAC3 (IntAct) [PMID 22117219]; RAF1 (IntAct/BioGRID) [PMID 16964381, 19011619, 25241761]; RAPGEF2 (IntAct/BioGRID) [PMID 26496610]; RBL1 (BIND) [PMID 11799066]; RBL2 (BIND) [PMID 11799066, 15525513]; RBM39 (BioGRID) [PMID 28302793]; RFC5 (IntAct/BioGRID) [PMID 25416956, 29892012, 31515488, 32296183].
XIAP interacts with RFFL (BioGRID) [PMID 30659120]; RIGI (BioGRID) [PMID 32513696]; RIPK1 (IntAct/BioGRID) [PMID 21931591, 29955050]; RIPK2 (IntAct/DIP/BioGRID) [PMID 19667203, 21931591, 22607974, 22815893, 23818254, 25416956 and 7 more]; RIPK3 (IntAct/BioGRID) [PMID 21931591]; RIPK4 (IntAct/BioGRID) [PMID 21931591]; RNF166 (BioGRID) [PMID 33130818]; RNPS1 (IntAct/BioGRID) [PMID 26496610]; ROBO3 (BioGRID) [PMID 33961781]; RPS27A (DIP/HPRD) [PMID 15218035, 19273858]; RPS9 (BioGRID) [PMID 36243803]; RUNX1T1 (IntAct/BioGRID) [PMID 32296183]; RYBP (IntAct) [PMID 34316702]; S100A4 (IntAct/BioGRID) [PMID 26496610]; SAMD1 (IntAct/BioGRID) [PMID 26496610]; SCARA3 (BioGRID) [PMID 22683311]; SDHA (BioGRID) [PMID 36243803]; SEC23IP (BioGRID) [PMID 22939629]; SEPTIN4 (IntAct/BioGRID) [PMID 15029247, 21185211, 21869827, 22185822, 28224479, 29020630]; SERPINA12 (BioGRID) [PMID 36243803]; SERTAD1 (BioGRID) [PMID 19176394, 25691055, 28656888]; SIAH1 (IntAct/BioGRID) [PMID 21185211, 35580525]; SIVA1 (BioGRID) [PMID 19584092, 22343716, 32015347]; SKP1 (BioGRID) [PMID 33961781]; SMARCA2 (BioGRID) [PMID 31753913].
XIAP interacts with SMC3 (BioGRID) [PMID 35831314]; SMS (IntAct/BioGRID) [PMID 26496610]; SNX27 (BioGRID) [PMID 34315543]; SORT1 (IntAct/BioGRID) [PMID 26496610]; SQSTM1 (BioGRID) [PMID 30275562]; SRPRA (IntAct/BioGRID) [PMID 26496610]; SSB (BioGRID) [PMID 17287399]; SSX2IP (IntAct/BioGRID) [PMID 25416956, 31515488]; STRADB (BioGRID/HPRD) [PMID 12048196]; STUB1 (BioGRID) [PMID 19011619]; SYNE1 (BioGRID) [PMID 36243803]; SYNE2 (BioGRID) [PMID 36243803]; TAB1 (BIND/IntAct/BioGRID/HPRD) [PMID 9878061, 11865055, 12048196, 23818254, 27107012, 28414080 and 2 more]; TAB2 (BioGRID/HPRD) [PMID 12048196]; TAF1 (BIND) [PMID 15899964]; TBK1 (IntAct/BioGRID) [PMID 16887178, 22072751]; TCF25 (BioGRID) [PMID 18068114]; TCF7L2 (BioGRID) [PMID 22304967]; TGFBR1 (BIND/HPRD) [PMID 11356828]; TIPARP (BioGRID) [PMID 35439318]; TLE3 (BioGRID) [PMID 22304967, 29678905, 33903093]; TOLLIP (IntAct/BioGRID) [PMID 21903422]; TPM3 (BioGRID) [PMID 36243803]; TRAF2 (BioGRID) [PMID 19815541]; TRAF6 (IntAct/BioGRID/HPRD) [PMID 12048196, 22493164, 25241761, 36346305].
XIAP interacts with TRIM32 (BioGRID) [PMID 21628460]; TRIM37 (BioGRID) [PMID 32916597]; TRIM67 (BioGRID) [PMID 36215168]; TRIM8 (IntAct/BioGRID) [PMID 22493164]; TTC23 (IntAct/BioGRID) [PMID 32296183]; TUFM (BioGRID) [PMID 36243803]; UBA1 (IntAct) [PMID 25260751]; UBA52 (DIP/HPRD) [PMID 15218035, 19273858]; UBB (DIP/BioGRID/HPRD) [PMID 15218035, 19273858, 36243803]; UBC (IntAct/DIP/BioGRID/HPRD) [PMID 15218035, 17318174, 18931663, 19273858, 22194841, 23259674]; UBE2A (IntAct/BioGRID) [PMID 26496610]; UBE2D1 (IntAct/BioGRID) [PMID 12525502, 15300255, 15749826, 17318174, 19549727, 21113135 and 6 more]; UBE2D2 (IntAct/BioGRID) [PMID 11724934, 12525502, 19549727, 21113135, 23259674, 25801170 and 2 more]; UBE2D3 (IntAct/BioGRID) [PMID 12525502, 15200957, 19549727, 21113135, 22185822, 23818254 and 1 more]; UBE2D4 (IntAct/BioGRID) [PMID 19549727]; UBE2E1 (IntAct/BioGRID) [PMID 19549727, 21113135]; UBE2E2 (IntAct/BioGRID) [PMID 19549727]; UBE2I (BioGRID) [PMID 21113135]; UBE2J2 (BioGRID) [PMID 19549727]; UBE2L3 (BioGRID) [PMID 12525502, 35437868]; UBE2L6 (BioGRID) [PMID 12525502]; UBE2N (IntAct/BioGRID) [PMID 19549727, 25260751]; UBE2Q2 (IntAct) [PMID 19549727]; UBE2V1 (IntAct/BioGRID) [PMID 19549727, 25260751]; UBE2V2 (IntAct/BioGRID) [PMID 19549727].
XIAP interacts with UBE2W (IntAct/BioGRID) [PMID 19549727, 21113135]; UBQLN2 (BioGRID) [PMID 33277362]; UCHL3 (BioGRID) [PMID 22939629]; USO1 (BioGRID) [PMID 22939629]; USP11 (IntAct/BioGRID) [PMID 19615732, 28040451]; USP19 (BioGRID) [PMID 21849505]; USP5 (BioGRID) [PMID 22939629]; USP7 (BioGRID) [PMID 36243803]; VIM (BioGRID) [PMID 30778852]; VPS37C (IntAct/BioGRID) [PMID 25416956, 31515488, 32296183]; XAF1 (BioGRID/HPRD) [PMID 11175744, 17613533, 22811387, 23323858, 33130818]; YWHAG (IntAct/BioGRID) [PMID 36931259]; ZRANB1 (BioGRID) [PMID 35944360].
XIAP is in a complex with HAX1 (CORUM) [PMID 20171186]; HTRA2 (CORUM) [PMID 16007220]; LATS1 (CORUM) [PMID 16007220]; MAP3K7 (CORUM) [PMID 14687659, 15733830, 19584092]; SIVA1 (CORUM) [PMID 19584092].